GO0019800 peptide cross linking via chondroitin 4 sulfate glycosaminoglycan
Homo sapiens, miEAA, miRWalk GO mature

microRNAs (1):
hsa-miR-335-5p
